Cell type: Neutrophil, Bone marrow
Species: Homo sapiens
Database: CellMarker 2.0
Cell Ontology: CL:0000775
Papers: Tuning the Tumor Myeloid Microenvironment to Fight Cancer. Frontiers in immunology 2019 (PMID 31402908) | Multiplexed single-cell morphometry for hematopathology diagnostics. Nature medicine 2020 (PMID 32161403) | Coexpression of CD71 and CD117 Identifies an Early Unipotent Neutrophil Progenitor Population in Human Bone Marrow. Immunity 2020 (PMID 32814027) | p38 MAP Kinase Signaling in Microglia Plays a Sex-Specific Protective Role in CNS Autoimmunity and Regulates Microglial Transcriptional States. Frontiers in immunology 2021 (PMID 34707603) | Hematopoietic differentiation is characterized by a transient peak of entropy at a single-cell level. BMC biology 2022 (PMID 35260165)
Tissue: Bone marrow
Condition: normal

Marker genes (14):
- ANPEP (alanyl aminopeptidase, membrane): reported as CD13; experiment (PMID 32161403)
- CD14 (CD14 molecule): experiment (PMID 32814027)
- CD34 (CD34 molecule): experiment (PMID 32161403)
- CEACAM8 (CEA cell adhesion molecule 8): reported as CD66b; experiment (PMID 32814027)
- FCGR3A (Fc gamma receptor IIIa): reported as CD16; experiment (PMID 32161403, 32814027); review (PMID 31402908)
- FUT4 (fucosyltransferase 4): reported as CD15; experiment (PMID 32161403); review (PMID 31402908)
- GDA (guanine deaminase): experiment (PMID 34707603)
- ITGA4 (integrin subunit alpha 4): experiment (PMID 32814027)
- ITGAM (integrin subunit alpha M): experiment (PMID 32814027); review (PMID 31402908)
- LY6G: experiment (PMID 34707603)
- NGP: experiment (PMID 34707603)
- S100A6 (S100 calcium binding protein A6): experiment (PMID 34707603)
- S100A8 (S100 calcium binding protein A8): experiment (PMID 34707603, 35260165)
- S100A9 (S100 calcium binding protein A9): experiment (PMID 35260165)
